Organism: Candida tropicalis MYA-3404
Source: Gene Ontology annotations
Aspect: biological process
Evidence codes: IEA electronic annotation

Genes annotated directly (2):
- RSR1 (Ras family GTPase): acts upstream of or within, IEA
- BUD2 (Bud2p): acts upstream of or within, IEA

GO term: cellular response to electrical stimulus
Any process that results in a change in state or activity of a cell (in terms of movement, secretion, enzyme production, gene expression, etc.) as a result of an electrical stimulus.
Identifier: GO:0071257
Parent terms: is a response to electrical stimulus; is a cellular response to abiotic stimulus
